# aspartic-type endopeptidase inhibitor activity

Organism: Canis lupus familiaris
Source: Gene Ontology annotations
Aspect: molecular function
Evidence codes: IEA electronic annotation

Binds to and stops, prevents or reduces the activity of aspartic-type endopeptidases.

Genes annotated directly (3):
- CRB2 (crumbs cell polarity complex component 2): enables, IEA
- PRNP (prion protein): enables, IEA
- SORL1 (sortilin related receptor 1): enables, IEA

Identifier: GO:0019828
Parent terms: is a endopeptidase inhibitor activity
